RP11-73M18.8
Homo sapiens, miEAA, NPInter mature

microRNAs (6):
hsa-miR-141-3p, hsa-miR-200a-5p, hsa-miR-30b-3p, hsa-miR-30d-3p, hsa-miR-30e-3p, hsa-miR-340-5p
